Phenotype: larval arrest (part 1 of 3)
Species: Caenorhabditis elegans
Database: WormBase phenotype annotations
Description: The developmental program of the animals halts at any larval stage and thus fails to reach adulthood. In C.elegans, this occurs anytime during L1-L4 stage.
Identifier: WBPhenotype:0000059
Parent terms: is a larval development variant; is a larval growth variant
Child terms with annotated genes: early larval arrest (393); late larval arrest (118); mid larval arrest (56)

Genes whose perturbation gives this phenotype (1682):
- C50F4.12: (RNAi) WBPaper00006395
- let-630: (RNAi) WBPaper00006395
- rpn-1: (RNAi) WBPaper00028730
- src-2: (RNAi) WBPaper00029258
- mlt-10: (allele) WBPaper00036066
- K08D12.3 (CCHC-type domain-containing protein): (RNAi) WBPaper00006395
- symk-1 (DUF3453 domain-containing protein): (RNAi) WBPaper00006395
- F54C9.12: (RNAi) WBPaper00006395
- hcp-6: (RNAi) WBPaper00029258
- cyl-1: (RNAi) WBPaper00006395
- ant-1.3: (RNAi) WBPaper00029258
- npp-11: (RNAi) WBPaper00006202
- imb-2: (RNAi) WBPaper00024497
- pole-2: (RNAi) WBPaper00024497; (RNAi) WBPaper00029258
- elb-1 (Ubiquitin-like domain-containing protein): (RNAi) WBPaper00029258
- R151.12: (RNAi) WBPaper00006395; (RNAi) WBPaper00024497
- ZK1127.4 (Protein BCCIP homolog): (RNAi) WBPaper00024497; (RNAi) WBPaper00029258
- rps-14 (Small ribosomal subunit protein uS11): (RNAi) WBPaper00006395
- end-1: (RNAi) WBPaper00029258
- hsp-16.1: (RNAi) WBPaper00034755
- emb-35: (allele) WB:WBVar00145390
- csr-1: (RNAi) WBPaper00024497
- T23G5.7: (RNAi) WBPaper00029258
- cyc-1: (RNAi) WBPaper00006395; (RNAi) WBPaper00040559
- B0250.7: (RNAi) WBPaper00006395; (RNAi) WBPaper00040559
- cogc-2: (RNAi) WBPaper00006395
- ceh-43: (RNAi) WBPaper00006395
- cytb-5.1 (Cytochrome b5): (RNAi) WBPaper00024497
- ZK1128.3: (RNAi) WBPaper00006395
- rpl-11.2: (RNAi) WBPaper00006395; (RNAi) WBPaper00024497; (RNAi) WBPaper00047025
- R10D12.10: (RNAi) WBPaper00006395
- exoc-8: (RNAi) WBPaper00029258
- prx-13: (RNAi) WBPaper00005418; (RNAi) WBPaper00006395
- lin-40: (RNAi) WBPaper00029258
- F49C12.11: (RNAi) WBPaper00006395
- rdl-1: (RNAi) WBPaper00031057
- his-11 (Histone H2B 1): (RNAi) WBPaper00026769; (RNAi) WBPaper00040559
- cas-1 (Adenylyl cyclase-associated protein;C-CAP/cofactor C-like domain-containing protein): (allele) WBPaper00041203
- hsp-6: (RNAi) WBPaper00006395; (RNAi) WBPaper00024497; (RNAi) WBPaper00024269; 1 more
- gtf-2E2: (RNAi) WBPaper00006395
- C53H9.2: (RNAi) WBPaper00006395
- C27F2.10: (RNAi) WBPaper00005599
- aos-1: (RNAi) WBPaper00005599
- mnp-1: (RNAi) WBPaper00006395; (RNAi) WBPaper00029258
- R11D1.13: (RNAi) WBPaper00006395
- W06E11.1: (RNAi) WBPaper00004403; (RNAi) WBPaper00005599; (RNAi) WBPaper00006395
- rfc-1: (RNAi) WBPaper00006395
- vha-6: (allele) WBPaper00035182; (RNAi) WBPaper00005654; (RNAi) WBPaper00006395; 3 more
- sqt-3: (RNAi) WBPaper00006395
- ceh-86: (RNAi) WBPaper00029258
- H06I04.9: (RNAi) WBPaper00006395; (RNAi) WBPaper00024497; (RNAi) WBPaper00029258
- perm-3: (RNAi) WBPaper00024497
- rbm-34: (RNAi) WBPaper00005599; (RNAi) WBPaper00029258
- mut-16: (allele) WBPaper00059651
- mma-1: (RNAi) WBPaper00006395
- sri-57: (RNAi) WBPaper00006395
- lron-9: (RNAi) WBPaper00029258
- sup-35: (RNAi) WBPaper00029258
- eps-8: (allele) WBPaper00032244; (RNAi) WBPaper00004651; (RNAi) WBPaper00024497
- vps-24: (RNAi) WBPaper00006395
- lon-1: (RNAi) WBPaper00036429
- dpy-5: (RNAi) WBPaper00028985
- dhs-28: (allele) WBPaper00044266; (RNAi) WBPaper00044266
- vha-9: (RNAi) WBPaper00006395; (RNAi) WBPaper00024497; (RNAi) WBPaper00040559
- enpl-1: (RNAi) WBPaper00006395; (RNAi) WBPaper00030935
- pptr-2: (RNAi) WBPaper00024497
- smn-1: (RNAi) WBPaper00004651; (RNAi) WBPaper00006395; (RNAi) WBPaper00024497
- ZC196.8: (RNAi) WBPaper00006395
- lron-2: (RNAi) WBPaper00006395
- stu-9: (allele) WBPaper00003120
- his-32: (RNAi) WBPaper00006395; (RNAi) WBPaper00029258
- dhcr-7: (RNAi) WBPaper00006395; (RNAi) WBPaper00040559
- tag-335: (RNAi) WBPaper00006395
- nlp-48: (RNAi) WBPaper00036429
- mapk-15: (RNAi) WBPaper00024497
- htz-1: (RNAi) WBPaper00029258
- F53G12.12: (RNAi) WBPaper00006395; (RNAi) WBPaper00024497
- arp-11 (Actin-related protein 10): (RNAi) WBPaper00029258
- pdi-2: (RNAi) WBPaper00006395
- C48E7.1: (RNAi) WBPaper00036429
- mrpl-49 (Large ribosomal subunit protein mL49): (RNAi) WBPaper00006395
- rpl-38: (RNAi) WBPaper00029258
- C25H3.7: (RNAi) WBPaper00029258
- rab-11.1: (RNAi) WBPaper00024497
- ppcd-1: (RNAi) WBPaper00024497
- mdt-15: (RNAi) WBPaper00006395; (RNAi) WBPaper00047025
- rps-23: (RNAi) WBPaper00024497
- R12E2.17: (RNAi) WBPaper00004402
- his-51 (Histone H2A): (RNAi) WBPaper00006395
- mlc-2 (Myosin regulatory light chain 2): (RNAi) WBPaper00006395
- clsp-1: (RNAi) WBPaper00006395; (RNAi) WBPaper00029258
- dlg-1: (RNAi) WBPaper00004651
- let-858: (RNAi) WBPaper00029258
- xpd-1: (RNAi) WBPaper00031057
- ndus-8 (putative NADH dehydrogenase): (RNAi) WBPaper00006395
- srpa-72 (Signal recognition particle subunit SRP72): (RNAi) WBPaper00006395
- lin-15B: (allele) WBPaper00038168; (RNAi) WBPaper00004651
- cyd-1: (RNAi) WBPaper00005260
- W04B5.5: (RNAi) WBPaper00029258
- C16C10.1: (RNAi) WBPaper00006395; (RNAi) WBPaper00005486
- rpl-13: (RNAi) WBPaper00006395; (RNAi) WBPaper00024497
- his-17: (RNAi) WBPaper00006395
- srw-44: (RNAi) WBPaper00029258
- col-84: (RNAi) WBPaper00029258
- ddx-27: (RNAi) WBPaper00031057
- vps-28: (RNAi) WBPaper00006395
- cdc-6: (RNAi) WBPaper00006395; (RNAi) WBPaper00029258
- F54E7.11 (ncRNA): (RNAi) WBPaper00006395; (RNAi) WBPaper00040559
- K01G5.13: (allele) WBPaper00038168
- rps-10: (RNAi) WBPaper00006395
- Y92C3B.4: (RNAi) WBPaper00029258
- pro-1 (Pre-rRNA-processing protein pro-1): (RNAi) WBPaper00006395
- emb-19: (allele) WB:WBVar00145362
- nath-10: (RNAi) WBPaper00006395; (RNAi) WBPaper00036429
- cdc-48.2: (RNAi) WBPaper00040559
- rpl-35A: (RNAi) WBPaper00024497
- pfd-6: (RNAi) WBPaper00006395
- let-653: (allele) WB:WBVar00242265
- F52C6.3: (RNAi) WBPaper00029258
- R144.11: (RNAi) WBPaper00029258
- ndab-2: (RNAi) WBPaper00004651; (RNAi) WBPaper00024497
- F26E4.4: (RNAi) WBPaper00004402; (RNAi) WBPaper00006395
- algn-8 (Dolichyl pyrophosphate Glc1Man9GlcNAc2 alpha-1,3-glucosyltransferase): (RNAi) WBPaper00024497; (RNAi) WBPaper00029258
- T28D6.6: (RNAi) WBPaper00029258
- let-60: (RNAi) WBPaper00006395; (RNAi) WBPaper00029258
- sel-8: (RNAi) WBPaper00004207; (RNAi) WBPaper00006395
- rpc-25: (RNAi) WBPaper00006395
- emb-31: (allele) WB:WBVar00145385
- set-3: (RNAi) WBPaper00029258
- cox-7C: (RNAi) WBPaper00005659
- his-33: (RNAi) WBPaper00029258
- qua-1: (allele) WBPaper00027129; (RNAi) WBPaper00006395
- nhr-2: (RNAi) WBPaper00002779
- hpo-39: (RNAi) WBPaper00040559
- C16A3.6: (RNAi) WBPaper00006395
- let-607: (RNAi) WBPaper00004402; (RNAi) WBPaper00006395; (RNAi) WBPaper00024497
- col-155 (Putative cuticle collagen 155): (RNAi) WBPaper00006395
- egg-5: (RNAi) WBPaper00006395
- K11H12.13: (RNAi) WBPaper00024497
- mtr-4: (RNAi) WBPaper00005599; (RNAi) WBPaper00006395; (RNAi) WBPaper00029258; 1 more
- lars-1: (RNAi) WBPaper00006395; (RNAi) WBPaper00024497; (RNAi) WBPaper00035931
- C37C3.18: (RNAi) WBPaper00024497
- lpin-1 (LNS2/PITP domain-containing protein): (RNAi) WBPaper00024497
- smz-2: (RNAi) WBPaper00004402
- Y73B6A.16: (RNAi) WBPaper00005599
- nol-10: (RNAi) WBPaper00006395
- ula-1: (RNAi) WBPaper00006395; (RNAi) WBPaper00029258
- knl-2: (RNAi) WBPaper00005486
- eef-1B.1: (RNAi) WBPaper00006395
- pafo-1: (RNAi) WBPaper00006395; (RNAi) WBPaper00024497
- K01G5.10: (RNAi) WBPaper00006395
- prx-12: (RNAi) WBPaper00005418
- nduf-11: (RNAi) WBPaper00005654; (RNAi) WBPaper00006395; (RNAi) WBPaper00024497
- dpl-1: (allele) WBPaper00038168
- R04F11.2: (RNAi) WBPaper00006395
- sams-3: (RNAi) WBPaper00029258
- rsks-1: (RNAi) WBPaper00024497
- let-611: (RNAi) WBPaper00004402; (RNAi) WBPaper00006395
- wsp-1: (RNAi) WBPaper00005843
- ptr-4: (RNAi) WBPaper00004651; (RNAi) WBPaper00006395
- kars-1: (RNAi) WBPaper00006395; (RNAi) WBPaper00024497; (RNAi) WBPaper00035931
- kin-10: (RNAi) WBPaper00024497; (RNAi) WBPaper00029258
- F23F1.5: (RNAi) WBPaper00006395; (RNAi) WBPaper00024497
- fat-6: (RNAi) WBPaper00031804
- sfa-1: (RNAi) WBPaper00006395; (RNAi) WBPaper00029258
- mml-1: (RNAi) WBPaper00029258
- his-34 (Histone H2B 1): (RNAi) WBPaper00006395
- div-1: (RNAi) WBPaper00029258
- apm-3: (RNAi) WBPaper00026639
- ddx-46: (RNAi) WBPaper00029258
- arx-4: (RNAi) WBPaper00046120
- exos-9: (RNAi) WBPaper00004651; (RNAi) WBPaper00004403; (RNAi) WBPaper00006395
- hbl-1: (RNAi) WBPaper00004651; (RNAi) WBPaper00006395
- gyg-1: (RNAi) WBPaper00024497
- tomm-40: (allele) WBPaper00038075; (RNAi) WBPaper00038075
- C48B6.2 (U3 small nucleolar ribonucleoprotein imp3): (RNAi) WBPaper00006395; (RNAi) WBPaper00024497; (RNAi) WBPaper00029258
- gpa-17: (RNAi) WBPaper00024497
- npl-4.1: (RNAi) WBPaper00005599; (RNAi) WBPaper00006395
- fat-7: (RNAi) WBPaper00031804
- prp-38: (RNAi) WBPaper00005599
- mrpl-40: (RNAi) WBPaper00006395; (RNAi) WBPaper00029258
- stu-15: (allele) WBPaper00003120
- ndua-5: (RNAi) WBPaper00006395; (RNAi) WBPaper00047025
- sqv-8: (allele) WBPaper00031153
- sftd-3: (RNAi) WBPaper00006395
- vha-3: (RNAi) WBPaper00006395; (RNAi) WBPaper00024497
- aipr-1: (RNAi) WBPaper00046852
- nol-58: (RNAi) WBPaper00004402; (RNAi) WBPaper00005599; (RNAi) WBPaper00006395
- rpn-5: (allele) WBPaper00056554
- mrpl-47: (RNAi) WBPaper00006395
- sex-1: (RNAi) WBPaper00024497; (RNAi) WBPaper00029258
- F31C3.6: (RNAi) WBPaper00006395
- ant-1.1: (RNAi) WBPaper00006395
- mlt-3: (RNAi) WBPaper00006395
- prpf-4 (Serine/threonine-protein kinase PRP4 homolog): (RNAi) WBPaper00029258
- nhx-2: (RNAi) WBPaper00006395; (RNAi) WBPaper00024497; (RNAi) WBPaper00046120
- F49E11.7: (RNAi) WBPaper00024497
- C36B1.14: (RNAi) WBPaper00006395
- C03H5.10: (RNAi) WBPaper00006395
- slx-1: (RNAi) WBPaper00004402
- W04D2.4: (RNAi) WBPaper00004651
- mrpl-10: (RNAi) WBPaper00005654
- hsr-9: (RNAi) WBPaper00029258
- vps-41: (allele) WBPaper00025087; (RNAi) WBPaper00028972
- pat-4: (RNAi) WBPaper00006395
- taf-1: (RNAi) WBPaper00006395; (RNAi) WBPaper00024497; (RNAi) WBPaper00029258
- ZK795.3 (Brix domain-containing protein ZK795.3): (RNAi) WBPaper00006395
- sup-37: (RNAi) WBPaper00006395
- ZK856.19: (RNAi) WBPaper00006395
- T02H6.11: (RNAi) WBPaper00005654; (RNAi) WBPaper00005659; (RNAi) WBPaper00006395
- ama-1: (allele) WBPaper00040140; (allele) WB:WBVar00600723; (allele) WB:WBVar00600728; 1 more
- ceh-13: (RNAi) WBPaper00024497; (RNAi) WBPaper00029258
- trd-1: (RNAi) WBPaper00004651
- chtl-1: (RNAi) WBPaper00029258
- F30A10.2: (RNAi) WBPaper00024497
- cgh-1: (RNAi) WBPaper00005599
- 21ur-4268: (allele) WBPaper00032244
- lin-61: (allele) WBPaper00038168
- gop-3: (RNAi) WBPaper00006395
- riok-1: (allele) WBPaper00057242; (RNAi) WBPaper00006395; (RNAi) WBPaper00024497; 1 more
- 21ur-13703: (allele) WBPaper00032244
- egl-27: (RNAi) WBPaper00006395
- F37C12.14: (RNAi) WBPaper00024497; (RNAi) WBPaper00029258
- frpr-10: (RNAi) WBPaper00024497
- fbxb-41: (RNAi) WBPaper00029258
- kbp-1: (RNAi) WBPaper00024497; (RNAi) WBPaper00029258
- fzo-1: (allele) WBPaper00062487
- him-10: (RNAi) WBPaper00004737
- prp-40 (Pre-mRNA-processing factor 40 homolog B;WW domain-containing protein ZK1098.1): (RNAi) WBPaper00004651; (RNAi) WBPaper00004403
- gfm-1: (RNAi) WBPaper00006395
- fah-1 (Fumarylacetoacetase): (RNAi) WBPaper00006395; (RNAi) WBPaper00036083
- swsn-7: (RNAi) WBPaper00004651
- K07C5.12: (RNAi) WBPaper00005599; (RNAi) WBPaper00006395
- tkt-1: (RNAi) WBPaper00004651
- gen-1: (RNAi) WBPaper00024497; (RNAi) WBPaper00029258
- snpc-4: (RNAi) WBPaper00024497; (RNAi) WBPaper00029258
- spd-2: (allele) WBPaper00003120; (RNAi) WBPaper00005599
- R151.13: (RNAi) WBPaper00006395; (RNAi) WBPaper00024497
- rps-2: (RNAi) WBPaper00006395; (RNAi) WBPaper00024497; (RNAi) WBPaper00040559
- rps-5: (RNAi) WBPaper00024497; (RNAi) WBPaper00040559
- abc-1: (allele) WBPaper00003120
- rpt-6: (RNAi) WBPaper00006395
- lin-54: (allele) WBPaper00038168
- oig-3: (RNAi) WBPaper00029258
- Y71H2B.12: (RNAi) WBPaper00029258
- dkc-1: (RNAi) WBPaper00004651
- swsn-3: (RNAi) WBPaper00006395; (RNAi) WBPaper00024320
- sgt-1: (RNAi) WBPaper00029258
- lin-9: (allele) WBPaper00038168; (RNAi) WBPaper00024320; (RNAi) WBPaper00028369
- tba-4: (RNAi) WBPaper00024497
- anr-1 (ncRNA): (RNAi) WBPaper00005599
- Y37D8A.19 (uncharacterized protein): (RNAi) WBPaper00024497
- spd-1: (allele) WBPaper00003120
- unc-73: (allele) WB:WBVar00145291
- nstp-3: (RNAi) WBPaper00029258
- gpd-4: (RNAi) WBPaper00005599
- bli-3: (RNAi) WBPaper00006395
- fars-1: (RNAi) WBPaper00004402; (RNAi) WBPaper00006395; (RNAi) WBPaper00035931
- F08G2.8: (RNAi) WBPaper00029258
- srxa-1: (RNAi) WBPaper00004538
- mom-5: (RNAi) WBPaper00024497
- spe-26: (RNAi) WBPaper00024497; (RNAi) WBPaper00029258
- penr-1: (RNAi) WBPaper00005599; (RNAi) WBPaper00006395
- let-92: (RNAi) WBPaper00040559
- srg-69: (RNAi) WBPaper00006395
- his-61: (RNAi) WBPaper00029258
- bcs-1: (RNAi) WBPaper00005599
- appg-1: (RNAi) WBPaper00029258
- mlt-7: (allele) WBPaper00033104; (RNAi) WBPaper00004651; (RNAi) WBPaper00006395; 2 more
- let-711: (RNAi) WBPaper00006395
- vhp-1: (RNAi) WBPaper00029258
- vha-19: (RNAi) WBPaper00040559
- W07E11.1: (RNAi) WBPaper00006395
- hpx-2: (RNAi) WBPaper00004651
- F16B4.5: (RNAi) WBPaper00006395
- copd-1: (RNAi) WBPaper00040559
- dars-2: (RNAi) WBPaper00029258
- dhc-1: (RNAi) WBPaper00034764
- apb-1: (RNAi) WBPaper00024497; (RNAi) WBPaper00040559
- gvd-1: (allele) WBPaper00066528
- rpn-8: (RNAi) WBPaper00004402
- sna-2: (RNAi) WBPaper00006395; (RNAi) WBPaper00029258
- mec-7: (RNAi) WBPaper00029258
- let-522: (RNAi) WBPaper00029258
- ubq-1: (RNAi) WBPaper00024497
- ran-4: (RNAi) WBPaper00006395
- mspn-1 (Mitochondrial sorting homolog): (RNAi) WBPaper00024497
- npp-8: (RNAi) WBPaper00006202
- H35B03.2: (RNAi) WBPaper00006395
- cacn-1: (RNAi) WBPaper00029258
- hpo-31: (RNAi) WBPaper00024497
- Y39E4B.10: (RNAi) WBPaper00024497
- ndua-13: (RNAi) WBPaper00006395; (RNAi) WBPaper00038057
- mrpl-38: (RNAi) WBPaper00024497
- rps-16: (RNAi) WBPaper00006395; (RNAi) WBPaper00024497
- rpl-18A: (RNAi) WBPaper00006395; (RNAi) WBPaper00024497
- F13C5.1: (RNAi) WBPaper00036429
- psf-2: (RNAi) WBPaper00006395
- popl-7: (RNAi) WBPaper00006395
- B0511.6: (RNAi) WBPaper00006395; (RNAi) WBPaper00029254; (RNAi) WBPaper00031057
- Y95D11A.1: (RNAi) WBPaper00029258
- dcn-1: (RNAi) WBPaper00029258
- mdf-2: (RNAi) WBPaper00003830
- atp-3: (RNAi) WBPaper00004402; (RNAi) WBPaper00006395; (RNAi) WBPaper00024497; 2 more
- adk-1: (RNAi) WBPaper00044448
- F48A9.6: (RNAi) WBPaper00024497
- C16A3.5: (RNAi) WBPaper00006395
- mec-14: (RNAi) WBPaper00029258
- hsp-110: (RNAi) WBPaper00005599
- par-6: (RNAi) WBPaper00006395; (RNAi) WBPaper00029258
- rpl-22: (RNAi) WBPaper00006395; (RNAi) WBPaper00024497; (RNAi) WBPaper00040559
- act-5: (RNAi) WBPaper00026635
- rpoa-2: (RNAi) WBPaper00004651; (RNAi) WBPaper00005654; (RNAi) WBPaper00006395; 1 more
- nuo-5: (RNAi) WBPaper00006395
- stu-14: (allele) WBPaper00003120
- tag-267: (RNAi) WBPaper00006395; (RNAi) WBPaper00029258
- spc-1: (RNAi) WBPaper00004651; (RNAi) WBPaper00005321; (RNAi) WBPaper00006395
- B0464.6: (RNAi) WBPaper00006395
- F54D1.6 (uncharacterized protein): (RNAi) WBPaper00006395
- ani-1: (RNAi) WBPaper00006395
- wdr-20: (RNAi) WBPaper00005599
- brf-1: (RNAi) WBPaper00006395
- zig-5: (RNAi) WBPaper00029258
- pbs-7: (RNAi) WBPaper00006395; (RNAi) WBPaper00024497; (RNAi) WBPaper00029258
- snu-13: (RNAi) WBPaper00006395
- mep-1: (RNAi) WBPaper00005605; (RNAi) WBPaper00006223; (RNAi) WBPaper00028985
- E04F6.4 (PLD phosphodiesterase domain-containing protein): (RNAi) WBPaper00024497; (RNAi) WBPaper00029258
- Y87G2A.1: (RNAi) WBPaper00029258
- ndub-7: (RNAi) WBPaper00005659; (RNAi) WBPaper00006395; (RNAi) WBPaper00029258
- vps-16: (RNAi) WBPaper00029258
- lpr-5: (RNAi) WBPaper00006395
- pod-2: (RNAi) WBPaper00040559; (RNAi) WBPaper00042257
- gpx-1: (RNAi) WBPaper00036429
- cox-4: (RNAi) WBPaper00006395
- W10G11.19: (RNAi) WBPaper00004651
- R144.18: (RNAi) WBPaper00029258
- C03D6.1: (RNAi) WBPaper00006395
- rbm-22: (RNAi) WBPaper00029258
- his-49 (Histone H3): (RNAi) WBPaper00006395
- dxbp-1: (RNAi) WBPaper00024497; (RNAi) WBPaper00029258
- chtb-1: (RNAi) WBPaper00006395; (RNAi) WBPaper00029258
- rpl-13A (Large ribosomal subunit protein uL13): (RNAi) WBPaper00024497
- rpl-32 (60S ribosomal protein L32): (RNAi) WBPaper00024497
- eif-3.B: (RNAi) WBPaper00006395; (RNAi) WBPaper00029254
- C37H5.5: (RNAi) WBPaper00006395; (RNAi) WBPaper00005486
- skr-1 (Skp1-related protein): (RNAi) WBPaper00029258
- pab-1: (RNAi) WBPaper00006395
- dss-1: (RNAi) WBPaper00031869
- adr-1 (A-to-I RNA editing regulator adr-1): (RNAi) WBPaper00024497
- F11A10.5: (RNAi) WBPaper00029258
- cdc-5L: (RNAi) WBPaper00029258
- ngp-1: (RNAi) WBPaper00004651; (RNAi) WBPaper00006395
- ima-3: (RNAi) WBPaper00006395
- rpb-11: (RNAi) WBPaper00004651; (RNAi) WBPaper00029258
- cox-5B: (RNAi) WBPaper00006395
- qars-1: (RNAi) WBPaper00006395
- toe-1: (RNAi) WBPaper00006395
- gfat-2 (glutamine--fructose-6-phosphate transaminase (isomerizing)): (RNAi) WBPaper00029258
- mrps-33: (RNAi) WBPaper00006395
- K11D9.5: (RNAi) WBPaper00006395
- ZK1248.11: (RNAi) WBPaper00029258
- fum-1: (RNAi) WBPaper00024269
- rpl-21: (RNAi) WBPaper00006395
- bop-1: (RNAi) WBPaper00006395
- bec-1: (allele) WBPaper00050047; (RNAi) WBPaper00026705
- Y49F6B.2: (RNAi) WBPaper00006395
- nobh-1: (RNAi) WBPaper00006395
- erfa-3: (RNAi) WBPaper00006395; (RNAi) WBPaper00029258
- eif-2gamma: (RNAi) WBPaper00004402; (RNAi) WBPaper00006395
- ril-2: (RNAi) WBPaper00006395
- ham-3: (RNAi) WBPaper00024320; (RNAi) WBPaper00029258
- glp-4: (RNAi) WBPaper00006395; (RNAi) WBPaper00035931
- eif-2beta: (RNAi) WBPaper00005456; (RNAi) WBPaper00006395
- ZK686.2: (allele) WBPaper00057242; (RNAi) WBPaper00004403; (RNAi) WBPaper00006395
- atp-1: (RNAi) WBPaper00006395; (RNAi) WBPaper00024497; (RNAi) WBPaper00029254
- stip-1: (RNAi) WBPaper00024497; (RNAi) WBPaper00029258
- aspm-1: (RNAi) WBPaper00005599; (RNAi) WBPaper00006395; (RNAi) WBPaper00005486
- F55F8.3: (RNAi) WBPaper00004402; (RNAi) WBPaper00006395
- scc-1: (RNAi) WBPaper00006395; (RNAi) WBPaper00005937
- rpl-37A: (RNAi) WBPaper00006395; (RNAi) WBPaper00024497
- rog-1: (RNAi) WBPaper00004651
- mex-5: (RNAi) WBPaper00024497
- tba-2: (RNAi) WBPaper00024497
- pro-3: (RNAi) WBPaper00006395
- hpo-8: (RNAi) WBPaper00006395
- efn-4: (allele) WBPaper00005631
- dars-1: (RNAi) WBPaper00024497; (RNAi) WBPaper00035931
- fkb-6: (RNAi) WBPaper00046852
- ast-1: (RNAi) WBPaper00029258
- npp-20: (RNAi) WBPaper00006395; (RNAi) WBPaper00006202
- sam-4 (BLOC-1-related complex subunit 5): (RNAi) WBPaper00024497
- dph-1: (RNAi) WBPaper00024497
- snr-6: (RNAi) WBPaper00006395; (RNAi) WBPaper00029258
- pqn-92: (RNAi) WBPaper00006395
- pas-3: (RNAi) WBPaper00006395
- znf-593: (RNAi) WBPaper00006395
- lin-13: (allele) WBPaper00032309; (allele) WBPaper00038168; (RNAi) WBPaper00004202; 1 more
- ddl-1: (RNAi) WBPaper00024497
- lsm-3: (allele) WBPaper00047010
- mrpl-30 (39S ribosomal protein L30, mitochondrial): (RNAi) WBPaper00006395
- ceh-22: (allele) WB:WBVar00051627
- rbm-28: (RNAi) WBPaper00006395
- F10E9.5: (RNAi) WBPaper00006395
- tbb-1: (RNAi) WBPaper00024497
- his-41: (RNAi) WBPaper00006395; (RNAi) WBPaper00029258
- ostd-1: (RNAi) WBPaper00006395; (RNAi) WBPaper00047025
- epi-1: (RNAi) WBPaper00006014
- maoc-1: (allele) WBPaper00044266; (RNAi) WBPaper00044266
- Y79H2A.3: (RNAi) WBPaper00006395
- acr-6: (RNAi) WBPaper00004651
- ZK637.4: (RNAi) WBPaper00024497; (RNAi) WBPaper00029258
- cyb-2.2: (RNAi) WBPaper00005599
- fbn-1: (allele) WBPaper00055692
- rpl-3: (RNAi) WBPaper00004651; (RNAi) WBPaper00006395
- C32D5.10: (RNAi) WBPaper00006387
- Y82E9BR.3: (RNAi) WBPaper00006395
- unc-13: (allele) WB:WBVar00241694
- mrpl-50: (RNAi) WBPaper00006395
- C01B4.6: (RNAi) WBPaper00006395
- his-54: (RNAi) WBPaper00006395
- ndk-1: (RNAi) WBPaper00029258
- nuo-2: (RNAi) WBPaper00004651; (RNAi) WBPaper00006395
- rnr-1: (RNAi) WBPaper00029258
- mdt-18: (RNAi) WBPaper00024497
- tbcd-1: (RNAi) WBPaper00004651
- lipt-1: (RNAi) WBPaper00029258
- vps-11: (RNAi) WBPaper00029258
- F32H2.6: (RNAi) WBPaper00006395; (RNAi) WBPaper00037955
- nprt-1: (RNAi) WBPaper00029258
- mrpl-32: (RNAi) WBPaper00006395
- cyb-2.1: (RNAi) WBPaper00005599
- pept-1: (RNAi) WBPaper00006395
- patr-1: (RNAi) WBPaper00029258
- szy-20: (RNAi) WBPaper00006395
- vha-12: (RNAi) WBPaper00006395; (RNAi) WBPaper00024497
- F25H2.4: (RNAi) WBPaper00006395
- mrpl-23 (Large ribosomal subunit protein uL23m): (RNAi) WBPaper00004402; (RNAi) WBPaper00006395; (RNAi) WBPaper00024497; 1 more
- egl-45: (RNAi) WBPaper00006395; (RNAi) WBPaper00024497; (RNAi) WBPaper00029254; 1 more
- T19B10.2: (RNAi) WBPaper00029258
- R144.3: (RNAi) WBPaper00006395
- syf-3: (RNAi) WBPaper00029258
- csn-4: (RNAi) WBPaper00006395; (RNAi) WBPaper00029258
- dyci-1: (RNAi) WBPaper00006395
- aptf-3: (RNAi) WBPaper00005599; (RNAi) WBPaper00005486
- imp-2: (RNAi) WBPaper00024497
- hmgs-1: (RNAi) WBPaper00006395; (RNAi) WBPaper00042257
- trhr-1: (RNAi) WBPaper00029258
- mtcu-2: (RNAi) WBPaper00051536
- cyb-1: (RNAi) WBPaper00005599
- eat-6: (RNAi) WBPaper00024497; (RNAi) WBPaper00047025
- mut-7 (Exonuclease mut-7): (allele) WBPaper00059651; (RNAi) WBPaper00024497
- tag-297: (RNAi) WBPaper00006395; (RNAi) WBPaper00024497
- rbmx-2 (RRM domain-containing protein): (RNAi) WBPaper00006395; (RNAi) WBPaper00036429
- daf-12: (RNAi) WBPaper00036396
- atad-3: (RNAi) WBPaper00005599; (RNAi) WBPaper00005654; (RNAi) WBPaper00006395; 1 more
- fau-1: (RNAi) WBPaper00024497
- his-13: (RNAi) WBPaper00006395
- myrf-1: (allele) WBPaper00051143; (RNAi) WBPaper00006395
- bcas-2: (RNAi) WBPaper00024497; (RNAi) WBPaper00029258
- snf-10: (RNAi) WBPaper00006395
- ssb-1: (RNAi) WBPaper00006395
- T07A9.14: (RNAi) WBPaper00006395; (RNAi) WBPaper00040559
- rskn-2: (RNAi) WBPaper00029258
- snr-5: (RNAi) WBPaper00006395; (RNAi) WBPaper00024497; (RNAi) WBPaper00029258
- nap-1: (RNAi) WBPaper00024497
- W05F2.6: (RNAi) WBPaper00024497
- sptl-1: (RNAi) WBPaper00004651; (RNAi) WBPaper00006395; (RNAi) WBPaper00005487; 1 more
- crn-5: (RNAi) WBPaper00006395
- egl-18: (RNAi) WBPaper00029258; (RNAi) WBPaper00004593; (RNAi) WBPaper00004833
- rpoa-12: (RNAi) WBPaper00029258
- cdgs-1: (RNAi) WBPaper00006395
- D2096.14: (RNAi) WBPaper00024497
- tlf-1: (RNAi) WBPaper00006395
- rps-21: (RNAi) WBPaper00006395; (RNAi) WBPaper00024497; (RNAi) WBPaper00040559
- C42C1.3: (RNAi) WBPaper00006395
- subs-4: (RNAi) WBPaper00024497; (RNAi) WBPaper00029258
- iff-2: (RNAi) WBPaper00006395
- pbo-1: (RNAi) WBPaper00004651
- Y24D9A.10 (ncRNA): (RNAi) WBPaper00040559
- skr-9: (RNAi) WBPaper00005599
- fath-1: (RNAi) WBPaper00004402; (RNAi) WBPaper00042436
- tbx-9: (RNAi) WBPaper00006477
- attf-6: (RNAi) WBPaper00006395
- egl-15: (allele) WBPaper00036021
- tos-1 (Target Of Splicing): (RNAi) WBPaper00006395
- B0412.6: (RNAi) WBPaper00006395; (RNAi) WBPaper00040559
- ctsa-4.2: (RNAi) WBPaper00024497
- dnj-10 (DnaJ homolog dnj-10): (RNAi) WBPaper00004651; (RNAi) WBPaper00025163
- mrpl-42 (Large ribosomal subunit protein mL42): (RNAi) WBPaper00004651
- nono-1: (RNAi) WBPaper00029258
- ifa-3: (RNAi) WBPaper00006395
- sec-61.G: (RNAi) WBPaper00024497; (RNAi) WBPaper00029258
- stu-13: (allele) WBPaper00003120
- pbrm-1: (allele) WB:WBVar00249463; (RNAi) WBPaper00006395
- lrr-1: (RNAi) WBPaper00005599; (RNAi) WBPaper00029258
- ribo-1: (RNAi) WBPaper00024497
- crn-3: (allele) WBPaper00057242; (RNAi) WBPaper00006395
- cdk-2: (RNAi) WBPaper00006395; (RNAi) WBPaper00003554
- ints-7: (RNAi) WBPaper00006395
- F32B5.9: (RNAi) WBPaper00006379
- tfg-1: (RNAi) WBPaper00006395
- eef-2: (RNAi) WBPaper00006395; (RNAi) WBPaper00024497; (RNAi) WBPaper00040559
- cyk-1: (RNAi) WBPaper00024497; (RNAi) WBPaper00029258
- eif-1 (SUI1 domain-containing protein): (allele) WBPaper00037125; (RNAi) WBPaper00006395; (RNAi) WBPaper00024497; 2 more
- gldi-11: (RNAi) WBPaper00006395
- hpl-1 (Chromobox protein homolog hpl-1): (RNAi) WBPaper00028349
- rha-2: (allele) WBPaper00057242; (RNAi) WBPaper00004403; (RNAi) WBPaper00006395; 2 more
- anr-45: (RNAi) WBPaper00003554
- mrpl-1: (RNAi) WBPaper00006395; (RNAi) WBPaper00024497; (RNAi) WBPaper00042060
- K04G7.14: (RNAi) WBPaper00006395
- F26E4.7: (RNAi) WBPaper00036429
- rps-27A: (RNAi) WBPaper00006395; (RNAi) WBPaper00024497; (RNAi) WBPaper00029258
- eif-2alpha: (RNAi) WBPaper00005456
- nxt-1: (RNAi) WBPaper00006395
- lon-2 (LONg): (RNAi) WBPaper00029258
- B0464.9: (RNAi) WBPaper00006395
- tpst-1: (RNAi) WBPaper00024497; (RNAi) WBPaper00029258
- mcm-4: (RNAi) WBPaper00006395
- emb-15: (allele) WB:WBVar00145357
- lin-52: (RNAi) WBPaper00004651
- his-67: (RNAi) WBPaper00006395; (RNAi) WBPaper00029258
- xpo-1: (RNAi) WBPaper00006395
- let-2: (RNAi) WBPaper00004651; (RNAi) WBPaper00006395
- Y47G6A.9: (RNAi) WBPaper00006395
- cfim-1: (RNAi) WBPaper00029258
- cpar-1: (RNAi) WBPaper00029258
- smgl-2: (RNAi) WBPaper00006395
- eef-1A.1: (RNAi) WBPaper00047025
- vps-4: (RNAi) WBPaper00006395; (RNAi) WBPaper00040559
- pbs-6: (RNAi) WBPaper00006395
- dlst-1: (RNAi) WBPaper00006395; (RNAi) WBPaper00024497; (RNAi) WBPaper00029258
- sgo-1: (RNAi) WBPaper00024497
- tin-9.2: (RNAi) WBPaper00004651; (RNAi) WBPaper00005599; (RNAi) WBPaper00006395
- nol-16: (RNAi) WBPaper00006395; (RNAi) WBPaper00029258
- fib-1: (RNAi) WBPaper00005599; (RNAi) WBPaper00006395; (RNAi) WBPaper00040559
- hsp-4: (RNAi) WBPaper00006395; (RNAi) WBPaper00024497; (RNAi) WBPaper00046852
- rde-3: (allele) WBPaper00059651
- B0280.9: (RNAi) WBPaper00004403; (RNAi) WBPaper00006395; (RNAi) WBPaper00040559
- mdt-6: (allele) WBPaper00004853; (RNAi) WBPaper00004853; (RNAi) WBPaper00027365
- tgs-1: (RNAi) WBPaper00006395
- feh-1: (RNAi) WBPaper00005169
- iscu-1: (RNAi) WBPaper00006395
- popl-1: (RNAi) WBPaper00006395
- ptp-2: (RNAi) WBPaper00046120
- gmpr-1 (GMP reductase): (RNAi) WBPaper00029258
- T28D9.16: (RNAi) WBPaper00029258
- cogc-3: (RNAi) WBPaper00006395
- hpo-9: (RNAi) WBPaper00006395
- nrf-5: (RNAi) WBPaper00029258
- ash-2: (RNAi) WBPaper00029258
- ntl-2.1: (RNAi) WBPaper00024497; (RNAi) WBPaper00029258
- rps-19: (RNAi) WBPaper00006395
- mcd-1: (RNAi) WBPaper00029258; (RNAi) WBPaper00029005
- mog-4: (RNAi) WBPaper00005599; (RNAi) WBPaper00029258
- let-84: (allele) WBPaper00000427
- vps-37 (VPS37 C-terminal domain-containing protein): (RNAi) WBPaper00006395; (RNAi) WBPaper00029258
- hil-6: (RNAi) WBPaper00029258
- F44G4.1: (RNAi) WBPaper00006395
- his-3: (RNAi) WBPaper00006395; (RNAi) WBPaper00029258
- mrps-18B: (RNAi) WBPaper00006395
- gmd-2 (GDP-mannose 4,6 dehydratase 2): (RNAi) WBPaper00006395
- snx-1: (RNAi) WBPaper00027355
- F58B3.4: (RNAi) WBPaper00005599; (RNAi) WBPaper00006395
- F57B10.8: (RNAi) WBPaper00006395; (RNAi) WBPaper00029258
- rbm-39: (RNAi) WBPaper00029258
- F09E10.13: (RNAi) WBPaper00029258
- ndub-6 (NADH dehydrogenase): (RNAi) WBPaper00006395
- rps-11 (Small ribosomal subunit protein uS17): (RNAi) WBPaper00029254; (RNAi) WBPaper00040559
- nol-53: (RNAi) WBPaper00006395
- gop-2: (RNAi) WBPaper00005599
- tol-1: (allele) WBPaper00004692; (RNAi) WBPaper00004692
- F37B12.3: (RNAi) WBPaper00006395
- skp-1: (RNAi) WBPaper00005345; (RNAi) WBPaper00024497
- bed-3 (Zinc finger BED domain-containing protein 3): (RNAi) WBPaper00024497
- chs-2 (Chitin synthase chs-2;chitin synthase): (RNAi) WBPaper00026721
- rrp-1: (RNAi) WBPaper00006395
- rpl-9 (Large ribosomal subunit protein uL6): (RNAi) WBPaper00006395; (RNAi) WBPaper00024497; (RNAi) WBPaper00040559; 1 more
- ptr-2: (RNAi) WBPaper00004651
- inf-1: (RNAi) WBPaper00006395; (RNAi) WBPaper00024497; (RNAi) WBPaper00029254; 2 more
- tim-1: (allele) WB:WBVar00249724
- R02F2.6: (RNAi) WBPaper00036429
- trr-1: (RNAi) WBPaper00028369
- sec-12: (RNAi) WBPaper00006395
- cct-8: (RNAi) WBPaper00006395; (RNAi) WBPaper00024497; (RNAi) WBPaper00046852
- mdt-19: (RNAi) WBPaper00029258
- ncbp-1: (RNAi) WBPaper00006395; (RNAi) WBPaper00029258
- B0250.19: (RNAi) WBPaper00006395; (RNAi) WBPaper00040559
